Mnt (max binding protein)
Mus musculus, ChIP-Atlas target genes

Method: ChIP-seq peaks within 5 kb of the transcription start site, averaged over public experiments; at most 1,000 genes are listed

Genes ranked by mean peak score (1000):
Cldn34d, Tcstv3, Brox, Aida, Kmt2a, Snx12, Ipo13, Pemt, Uspl1, Riok2, Ccng2, Gtf3c4, Ddx31, Psmd12, Tma16, Hspa9, Unkl, Supv3l1, Percc1, BC003965, Nol8, Cenpp, Zfp335, Nme1, Mcm7,
Ap4m1, Rps12, Nup85, Trmt10a, Mttp, S1pr4, Ncln, Lsm12, G6pc3, Rpl27, Skp1, Twnk, Mrpl43, Ndc1, Rpl32, Rps27a, Clhc1, Rbbp5, Zfp661, Mrps5, Rps23, Taf1d, Bkgd, Psme3, Snrnp200,
1810024B03Rik, Rpl21, Slc35b1, Rexo1, Cstf1, Aurka, Sf3b3, Cog4, Timm9, 2700049A03Rik, Kctd9, Cdca2, Nme6, Larp1, Mtg1, Rorc, Trmt61a, Mkx, Cdk7, Npm1, Mybbp1a, Wrap53, Trp53, Nolc1, Nop2,
Rpl35a, Iqcg, Nop58, Rabl2, Telo2, Ptx4, Nme2, Polr3f, Dzank1, Caprin1, Slc3a2, Pradc1, Cct7, Yars1, S100pbp, Hspe1, Hspd1, Top1, Ddx42, Ccdc47, Nol12, Ap3m1, Adk, Gorab, Eif1ad,
Banf1, Rnf44, Vps52, Rps18, B3galt4, Sart3, Iscu, Mapkapk5, Kmt2d, Asmt, Ino80, Rpl5, Ddx21, Aldh18a1, Thg1l, Srd5a1, Nsun2, Usp16, Eif2s3x, Pcbp1, Eif3e, Rtn4rl1, Pes1, Dph1, Cacybp,
Vti1b, Fosl1, Tbck, Aimp1, Fhip2a, Med11, Psph, Cct6a, Gtpbp4, Adh5, Mphosph10, Mcee, Nucleolin, Dnaaf10, Pno1, Cnpy2, Ybx3, Rabggtb, Mettl1, Eef1akmt3, Blcap, Exosc5, Bckdha, Polr1b, Polr2e,
Slc25a29, Rps26, Ube2f, Uqcc3, Lbhd1, Rpl24, Iars1, Rrs1, Adhfe1, Anp32b, Taco1, Tbrg4, Mrpl12, Rpl23, Hsp90aa1, Cand1, Khdrbs1, Rpl37, Eif2s2, Tmem132a, Tsr1, Sgsm2, Rack1, Lrr1, Zc3h6,
Ppan, Cdca7, Hadhb, Hadha, Ccni, 2010109A12Rik, Hjurp, A730008H23Rik, Psmd1, Set, Cct4, Rplp1, Tm9sf1, Hnrnpa1, Cbx5, Anapc10, Abce1, Suclg1, Xpnpep3, St13, Rps7, Dph5, Pus1, Ppp1r15b, Rpl12,
Lrsam1, Cltc, Kmt5b, Mrto4, Emc1, Lyrm4, Fars2, Rps2, Rnf151, Ndufb10, Dhx33, Acsl5, Eif4a1, Trub1, Ankle2, Proser1, Nhlrc3, Utp25, Tmed1, Mcph1, Cactin, Eef1g, Rpl8, Rpl13, Commd5,
2410002F23Rik, Rpl7, Rdh10, Dph6, Aatf, Tmem125, Ipo7, Wdr77, Atp5pb, Vars1, Rsl1d1, Klf16, Gpatch4, D17H6S56E-5, Phf14, Coxfa4, Nr4a2, Naca, Kdm3a, Tlcd1, Rpl23a, Rab34, Ddx18, Rps10, Per2,
Wdr36, Ntmt1, Mrpl44, Tars1, Gosr2, Gtf3c6, Gsto1, Ufm1, Rnf187, Eif3b, Cops7a, Birc6, Laptm4a, Psmd3, Cnbp, Tcp1, Mrpl18, Taf9, Smarca2, Rad17, Ak6, Zfp146, Eif5a, Trib1, Mrpl11,
Hk2, Fam185a, Ccdc146, Snrpd3, Gucd1, Gar1, Yae1d1, Rnps1, Atf7, Mtbp, Mrpl13, Mettl16, Klhdc4, Rps5, Eif4b, Rpl36, Micos13, Rps15a, Dhrs13, Dctd, Xpot, Qtrt1, Pms2, Aimp2, Fbxo32,
Pprc1, Zfp143, Igsf8, Alg8, Max, Unc45b, Rpl9, Nle1, Lias, Clns1a, Rps11, Rpl13a, Taf12, Rps3, Tfap4, Rida, Pop1, Taok3, Rpp38, Mak16, Acbd7, Ube2c, Nras, Ndufs1, Eef1b2,
Zdhhc16, Stat3, Hnrnpr, Exosc1, Tspan4, Polr2l, Fam187a, Eftud2, Dnaaf19, Zar1l, Psat1, Brca2, Odad4, Nudcd2, Hmmr, Atic, Rrp15, Cct2, Utp20, Ubqln4, Tasor2, Rab25, Lamtor2, Wasf1, Cdc40,
Utp23, Tsacc, Cct3, Mrps7, Metap2, Gga3, Cdc42ep1, Pbld2, Hnrnph3, Heatr1, Nifk, Txn2, Kpnb1, Nat10, Prpf8, Mif, Stam, Polr3b, Sdad1, Hsph1, Nob1, Gnpat, Fsaf1, Noc3l, Rad1,
Brix1, Rpl30, Ercc6, Slc33a1, Eif3a, Wdr74, Ice1, Tex54, Fbxw2, Shmt2, Cox7a2l, Nr1d1, Wdr25, Wars1, Rrp12, Mrpl20, Znhit6, Rplp0, Ebna1bp2, Cfap57, Rnf225, Saysd1, Ppp1r14b, Plcb3, Fkbp2,
Srm, Kpna2, Ptbp1, Pfas, Bag6, Apom, Rps28, Ndufa7, Eef1e1, Rita1, Mre11a, Ddx54, Ankrd49, Ubc, Wipf2, Shc1, Cks1b, Gtf2ird2, Smc2, Snx5, Mgme1, Cmss1, Rfc1, Stx16, Rpl15,
Nkiras1, Drg2, Mri1, Cry2, Eif2s1, Atp6v1d, Phgdh, Ccdc86, Utp3, Ydjc, Ccdc116, Wars2, Rnf145, Usp15, Fnbp4, Zfp729a, Tomm5, Zbtb12, Ehmt2, Atf6, Tkfc, Ddb1, Ccdc57, Arid1a, Ube2b,
Mrpl23, Cdkl3, Thoc1, Mrpl1, Ppip5k2, Gin1, Eef1a1, Xrn2, Tfdp1, Wiz, Foxp4, Surf2, Rpl7a, Med22, Avpi1, Pus7l, Irak4, Frat2, Tnks2, Slc25a26, Nup205, Zfp341, Tmem185b, Slc29a2, Atp5mg,
Rpl38, Trim28, Rbm25, Sugp2, Rps3a1, Armc6, Ddost, Naa15, Macrod1, Mrm1, Hdgf, Rpl26, Spout1, Rpl6, Chordc1, Xrcc5, Tcof1, Nol10, Chlsn, Ppid, Cfap298, Stam2, Mdn1, Cenpu, Cmtr2,
Wdr4, Ran, Zfp36l2, Ttc13, Mtf2, Mga, Cct5, Atpsckmt, Arv1, Rnf4, Prpf19, Atp6v1g2, Srsf1, Eef1ece2, Eef1akmt4, Alg3, Rbm3, Btbd19, Slc35e4, Nup153, Slc75a1, Kcmf1, Hspa8, Net1, Lrrc24,
C030006K11Rik, Zfp148, Icam4, Vcf1, Mtnap1, Tuba1c, Prepl, Gid4, Camkmt, Hbp1, Mrpl30, Mitd1, Thumpd3, Tnpo3, Pim3, Jag1, Eprs1, Suz12, Afg2a, Nudt6, Dlg1, Btf3, Usp2, Snrpd1, Rpl37a,
Sac3d1, Igf2bp1, Upf2, Tut1, Pdap1, Igsf9, Bud31, Pou2f1, Med20, Gm20517, Bysl, Trpc4ap, Tmem222, Actr10, Tomm20, Sphk2, Rpl18, Sack1e, Yipf2, Timm29, Prr14l, Ube2i, Suclg2, AW209491, Zbtb40,
Wdr3, Tfrc, Sema4c, Nup54, Rpl3, Exosc2, Ddx39b, Cmc1, Ap1g1, Vdac2, Prdx6, Hsf1, Bop1, Usp36, Tns3, Atxn7l2, Catsperh, Mthfd2, Rpl27a, Nsfl1c, Ltv1, Gamt, Dazap1, Isy1, Rbm4,
Rad50, Mettl23, Mbd3, Pdss1, Pbrm1, Eef2, Trip13, Rpl10a, Mrpl21, Ighmbp2, Gabpb2, Ddx23, Brd9, Espl1, Atad2, Zfpl1, Rps6ka4, Cdca5, Rdm1, Arhgdia, Tfb2m, Nrp2, Cnst, Vcp, Suds3,
Sfxn1, Rpl11, Fam162a, Mix23, Kdm6b, Tmem234, Shmt1, Eif3i, Ptges2, Ptcd3, Polr1a, Pdia4, Zbtb44, Tcte3, Mthfd1, Lig3, Dynlt2a2, Dynlt2a3, Ermard, Ehd1, Asxl1, Tmem101, Pomt1, Rps9, Slc19a1,
Wdr12, Srek1, Slc39a9, Erh, Carf, Naa25, Hemk2, Mat2a, Morc2a, Satb2, Leng8, Rps19bp1, Prmt7, Tsen15, Ssrp1, P2rx3, Noc2l, Klhl17, Txn1, Pip4p2, BC048403, Pabpc1, Zzz3, Wdr70, Sephs2,
Nol11, Cpsf1, Pus3, Ifrd2, Ddx25, Zfp451, Vmp1, Ptrh2, Parp1, Hnrnpf, Tti2, Ppig, Ube2g1, Sf3a3, Dimt1, Zbtb10, Tmem230, Rcc1, Secisbp2, Trmt112, Taf5, Prdx5, Nfkbiz, Slc50a1, Rbsn,
Pla2g6, Dpm3, Arf6, Rps27l, Mdh1b, Fastkd2, Ndufs3, Kbtbd4, Exd2, Akr1b1, Wdr75, Sh3gl1, Rpl22, Pelp1, Mettl4, Chaf1a, Slc39a11, Nudcd3, Mrpl52, Mmp14, Arhgap11a, Dctn1, Rpl22l1, Pdcd11, Atp5mk,
Tmem209, Ssmem1, Rpl36a, Pisd, Btk, Zcchc7, Dkc1, Tmem186, Pmm2, Hspa12a, Eno4, Dpy19l4, Triap1, Rpf2, Mlxip, Gatc, Srpk1, Farsa, Tcerg1, Pigl, Ncor1, Mrpl19, Uba1, Tmed7, Eif1a,
Cntrl, Rab2a, Kifc1, Znrd2, Trmo, Fam89b, Ehbp1l1, Hyal2, Hagh, Fahd1, Anapc5, Ahi1, Txnl4b, Pi4kb, Dhx38, Agpat5, Tbl1x, Zfp729b, Swsap1, Plekhg3, Incenp, P4hb, Golim4, Taf8, Rpusd2,
Ndufs2, Hspa4, Ccnd3, Adamts4, Polr3d, Mpp7, Zwilch, Rpl4, Zbtb35, Pgam1, Tex22, Hnrnpab, Eif3d, Tmem97, Med31, Irgq, 4930563E22Rik, Snd1, Rhof, Dpp3, Abca3, Abca17, Npepl1, Taf6, Ptcd2,
Mrps27, Lrrc73, Ift52, Cnpy4, Mcrip2, Adnp, Ubfd1, Nfkbil1, Ears2, Anapc7, Lrrc8a, Taf1c, Slc10a7, Rbmxl1, Czib, Ywhae, Ss18, Smim19, Slc20a2, Septin7, Ankrd17, Ubap2, Rnf13, Emp3, Odad1,
Tm9sf4, Rsph3a, Krr1, Clcn3, Atp5f1e, Wtap, Septin11, Cct8, Zscan25, Tmed10, Scfd2, Pycr3, Fip1l1, Rela, Pih1d2, Nkapd1, Mast2, Zmym6, Zdhhc12, Uba52, Rex1bd, Nsa2, Gfm2, Zfp566, Zfp260,
Rpl29, Rhebl1, Ptprs, Pitrm1, Ncapd2, Mrpl51, H4f16, H2aj, Brpf1, Ywhaq, Rps6, Dpp8, Tmem238, Rpl28, Nudcd1, Eny2, Dffb, Clpp, Cep104, Ago2, Xpo5, Tbc1d17, Polh, Gdi2, Akt1s1,
Tbrg1, Slc25a22, Raver1, Rmp64, Wdr89, Bcas3, Trappc4, Rps25, Gtpbp10, Rin1, Luc7l, Trp53rkb, Thumpd1, Pigg, Nfx1, Med18, Lsg1, Ruvbl1, Dus1l, St3gal1, Rpl39, Gng3, Fdxacb1, Cdk6, Bscl2,
Cfap68, Snrpa, BC024978, Ddx41, Wdr55, Tbc1d7, Rcl1, Slc6a9, Calm2, Abhd17c, Txnl4a, Tnfrsf21, Tatdn3, Slc25a39, Rpl34-ps1, Rpl34, Nsl1, Naa12, Rad9a, Ostc, Mical3, Lrrc8b, Heatr6, Dcun1d1, Stmn1,
Smarce1, Tmem43, Tmem268, Tmem11, Son, Polq, Gm36712, Gart, Chchd4, Tcam1, Smarcd2, Pnpla7, Ndufaf4, Mrpl41, Tuba1b, Diaph1, Zdhhc6, Vti1a, Ilf3, Slirp, Pum1, Nrp, Gm12500, Erich4, E2f3,
Dmac2, Ampd2, Alkbh1, Zfp7, Stambpl1, Rtel1, Krtcap3, Htra2, Dqx1, Tsc1, Sft2d2, Fnip2, Eif3g, Anapc15, Zfp708, Vwa1, Rpl19, Nphp1, Mtln, Cacnb1, Adat1, Zgpat, Uck2, Snrnp35, Rilpl2,
Arfrp1, Prpf3, Mknk1, Ints12, Gstcd, Ppp1r10, Mrps18b, Slc5a5, Rpl18a, Gas2, Fancf, Terf2ip, Kars1, Thada, Rwdd1, Nup133, Nkrf, Aasdh, Naa10, Map1s, Lratd2, Rbm39, Pkm, D8Ertd738e, Urb2
